Organism: Sus scrofa
Source: Gene Ontology annotations
Aspect: biological process
Evidence codes: ISS sequence or structural similarity

Genes annotated directly (1):
- JAK2: involved in, ISS

GO term: activation of Janus kinase activity
The process of introducing a phosphate group to a tyrosine residue of a JAK (Janus Activated Kinase) protein, thereby activating it.
Identifier: GO:0042976
Synonyms: activation of JAK protein; activation of JAK protein by tyrosine phosphorylation; positive regulation of JAK protein activity by tyrosine phosphorylation; tyrosine phosphorylation of JAK protein
Parent terms: is a peptidyl-tyrosine phosphorylation; is a activation of protein kinase activity; part of positive regulation of receptor signaling pathway via JAK-STAT
